Organism: Homo sapiens
Source: MSigDB 2026.2.Hs, GO biological process

Members (21):
- DMRT1 (doublesex and mab-3 related transcription factor 1)
- FBXO43 (F-box protein 43)
- FBXO5 (F-box protein 5)
- HORMAD1 (HORMA domain containing 1)
- HORMAD2 (HORMA domain containing 2)
- MEIOSIN (meiosis initiator)
- NANOS2 (nanos C2HC-type zinc finger 2)
- NPM2 (nucleophosmin/nucleoplasmin 2)
- NPR2 (natriuretic peptide receptor 2)
- OOEP (oocyte expressed protein)
- PLCB1 (phospholipase C beta 1)
- PRDM9 (PR/SET domain 9)
- PSMA8 (proteasome 20S subunit alpha 8)
- RAD1 (RAD1 checkpoint DNA exonuclease)
- RAD51AP1 (RAD51 associated protein 1)
- REDIC1 (regulator of DNA class I crossover intermediates 1)
- SIRT2 (sirtuin 2)
- STRA8 (stimulated by retinoic acid 8)
- TRIP13 (thyroid hormone receptor interactor 13)
- WEE2 (WEE2 oocyte meiosis inhibiting kinase)
- ZWINT (ZW10 interacting kinetochore protein)

Gene list: GOBP_REGULATION_OF_MEIOTIC_NUCLEAR_DIVISION
regulation of meiotic nuclear division
Exact source: GO:0040020
